Organism: Homo sapiens
Source: Harmonizome dataset GeneRIF Biological Term Annotations
Set type: biological term
Association: gene-biological term associations from literature-supported statements describing functions of genes
Measurement: association by literature curation

Genes (15):
- LPAR5 (lysophosphatidic acid receptor 5)
- HEXD (hexosaminidase D)
- LEPR (leptin receptor)
- RINT1 (RAD50 interactor 1)
- FABP3 (fatty acid binding protein 3)
- HAVCR1 (hepatitis A virus cellular receptor 1)
- CPS1 (carbamoyl-phosphate synthase 1)
- ZW10 (zw10 kinetochore protein)
- USE1 (unconventional SNARE in the ER 1)
- NBAS (NBAS subunit of NRZ tethering complex)
- MYC (MYC proto-oncogene, bHLH transcription factor)
- LCN2 (lipocalin 2)
- DDX1 (DEAD-box helicase 1)
- HEXA (hexosaminidase subunit alpha)
- HEXB (hexosaminidase subunit beta)

Gene set: nag
